# Enterocyte, Undefined

Organism: Mus musculus
Source: CellMarker 2.0
Tissue: Undefined
Condition: normal

Marker genes (3):
- Plac8 (placenta-specific 8): experiment (PMID 31072405)
- Vil1 (villin 1): experiment (PMID 31072405)
- Krt20 (keratin 20): experiment (PMID 31072405)

Cell Ontology: CL:0000584
Papers: CellTag Indexing: genetic barcode-based sample multiplexing for single-cell genomics. Genome biology 2019 (PMID 31072405)
